Organism: Homo sapiens
Source: miEAA, GO Annotations indirect mature

microRNAs (467):
hsa-miR-6735-5p, hsa-miR-130b-3p, hsa-miR-125b-5p, hsa-miR-216a-3p, hsa-miR-548ar-3p, hsa-miR-6888-5p, hsa-miR-7162-3p, hsa-miR-4279, hsa-miR-7703, hsa-miR-129-2-3p, hsa-miR-3688-3p, hsa-miR-3157-3p, hsa-miR-4693-3p, hsa-miR-877-3p, hsa-miR-4646-5p, hsa-miR-98-5p, hsa-miR-33b-3p, hsa-miR-215-3p, hsa-miR-4450, hsa-miR-1295b-5p, hsa-miR-6891-5p, hsa-miR-6834-5p, hsa-miR-3184-3p, hsa-miR-3178, hsa-miR-6738-5p,
hsa-miR-591, hsa-miR-30e-3p, hsa-miR-139-3p, hsa-miR-6833-5p, hsa-miR-3646, hsa-miR-4262, hsa-miR-5589-5p, hsa-miR-16-1-3p, hsa-miR-26b-5p, hsa-miR-6811-5p, hsa-miR-190a-3p, hsa-miR-665, hsa-miR-4634, hsa-miR-6825-5p, hsa-miR-648, hsa-miR-3160-5p, hsa-miR-194-5p, hsa-miR-6734-5p, hsa-miR-1252-3p, hsa-miR-491-5p, hsa-miR-1915-3p, hsa-let-7g-5p, hsa-miR-4654, hsa-miR-1301-3p, hsa-let-7f-5p,
hsa-miR-766-5p, hsa-miR-5683, hsa-miR-1266-5p, hsa-miR-6766-3p, hsa-miR-4678, hsa-miR-302d-3p, hsa-miR-939-3p, hsa-miR-7977, hsa-miR-6840-3p, hsa-miR-3125, hsa-miR-142-5p, hsa-miR-4684-5p, hsa-miR-617, hsa-miR-302e, hsa-miR-181b-5p, hsa-miR-6857-5p, hsa-miR-129-5p, hsa-miR-3184-5p, hsa-miR-1303, hsa-let-7e-5p, hsa-miR-99a-5p, hsa-miR-30b-5p, hsa-miR-520c-3p, hsa-miR-520b-3p, hsa-miR-365a-5p,
hsa-miR-4478, hsa-miR-640, hsa-miR-2909, hsa-miR-4637, hsa-miR-215-5p, hsa-miR-1912-3p, hsa-miR-608, hsa-miR-1200, hsa-miR-1295b-3p, hsa-miR-4324, hsa-miR-181c-5p, hsa-miR-7160-5p, hsa-miR-935, hsa-miR-216b-5p, hsa-miR-149-5p, hsa-miR-219a-5p, hsa-miR-4500, hsa-miR-6778-3p, hsa-miR-423-5p, hsa-miR-6504-3p, hsa-miR-335-3p, hsa-miR-15a-5p, hsa-miR-508-5p, hsa-miR-193b-3p, hsa-miR-2052,
hsa-miR-1304-5p, hsa-miR-6502-3p, hsa-miR-6512-3p, hsa-miR-6733-5p, hsa-miR-3191-5p, hsa-miR-3529-3p, hsa-miR-3613-3p, hsa-miR-17-5p, hsa-miR-3153, hsa-miR-4519, hsa-miR-19b-3p, hsa-miR-4756-3p, hsa-miR-186-3p, hsa-miR-18b-3p, hsa-miR-93-3p, hsa-miR-4651, hsa-miR-4427, hsa-miR-33a-5p, hsa-miR-6131, hsa-miR-8066, hsa-miR-1914-3p, hsa-miR-4252, hsa-miR-509-3-5p, hsa-miR-892c-5p, hsa-miR-19b-1-5p,
hsa-miR-514b-5p, hsa-miR-196b-5p, hsa-miR-324-3p, hsa-miR-6805-5p, hsa-miR-6787-3p, hsa-miR-199a-5p, hsa-miR-6077, hsa-miR-4793-3p, hsa-miR-512-3p, hsa-miR-4518, hsa-miR-26a-5p, hsa-miR-186-5p, hsa-miR-3609, hsa-miR-150-5p, hsa-miR-331-5p, hsa-miR-363-3p, hsa-miR-590-3p, hsa-miR-8078, hsa-miR-4794, hsa-miR-629-3p, hsa-miR-30d-3p, hsa-miR-30c-5p, hsa-miR-6895-5p, hsa-miR-4649-5p, hsa-miR-5089-5p,
hsa-miR-107, hsa-miR-4422, hsa-miR-520g-3p, hsa-miR-5092, hsa-miR-20a-3p, hsa-miR-6785-5p, hsa-miR-761, hsa-miR-142-3p, hsa-miR-3143, hsa-miR-3130-5p, hsa-miR-4438, hsa-let-7b-5p, hsa-miR-4310, hsa-miR-4491, hsa-miR-4711-5p, hsa-miR-660-5p, hsa-miR-6845-3p, hsa-miR-133a-5p, hsa-miR-6511b-5p, hsa-miR-1207-3p, hsa-miR-513c-5p, hsa-miR-3199, hsa-miR-3662, hsa-miR-302a-3p, hsa-miR-16-5p,
hsa-miR-29b-2-5p, hsa-miR-766-3p, hsa-miR-3919, hsa-miR-3169, hsa-miR-93-5p, hsa-miR-17-3p, hsa-miR-520d-3p, hsa-miR-4804-3p, hsa-miR-30a-5p, hsa-miR-520h, hsa-miR-506-5p, hsa-miR-4717-3p, hsa-miR-548c-3p, hsa-miR-3973, hsa-miR-4712-3p, hsa-miR-106a-5p, hsa-miR-4311, hsa-miR-1911-5p, hsa-miR-128-3p, hsa-miR-320a-3p, hsa-miR-135a-3p, hsa-miR-3664-3p, hsa-miR-330-5p, hsa-miR-204-5p, hsa-miR-4278,
hsa-miR-4661-5p, hsa-let-7d-5p, hsa-miR-508-3p, hsa-miR-5091, hsa-miR-370-3p, hsa-miR-661, hsa-miR-410-3p, hsa-miR-765, hsa-miR-5011-5p, hsa-miR-2116-3p, hsa-miR-1277-5p, hsa-miR-145-5p, hsa-miR-4709-3p, hsa-miR-6716-5p, hsa-miR-6826-3p, hsa-miR-30e-5p, hsa-miR-519d-3p, hsa-miR-6764-3p, hsa-miR-495-3p, hsa-miR-633, hsa-miR-19a-5p, hsa-miR-100-5p, hsa-miR-3928-3p, hsa-miR-4446-5p, hsa-miR-6727-3p,
hsa-miR-302b-3p, hsa-miR-4726-3p, hsa-miR-6741-3p, hsa-miR-5003-3p, hsa-miR-518c-5p, hsa-miR-4659a-3p, hsa-miR-548an, hsa-miR-6079, hsa-miR-5582-5p, hsa-miR-18a-3p, hsa-miR-6824-5p, hsa-miR-7843-5p, hsa-miR-597-5p, hsa-miR-1226-3p, hsa-miR-451b, hsa-miR-181d-5p, hsa-miR-3681-3p, hsa-miR-181a-5p, hsa-miR-194-3p, hsa-miR-1252-5p, hsa-miR-6499-5p, hsa-miR-3679-3p, hsa-miR-5681b, hsa-miR-619-5p, hsa-miR-19b-2-5p,
hsa-miR-329-3p, hsa-miR-6878-5p, hsa-miR-126-5p, hsa-miR-4748, hsa-miR-34c-5p, hsa-miR-6863, hsa-miR-8055, hsa-miR-1307-3p, hsa-miR-192-5p, hsa-miR-4291, hsa-miR-576-3p, hsa-miR-29c-3p, hsa-miR-4775, hsa-miR-4464, hsa-miR-548o-3p, hsa-miR-4483, hsa-miR-6507-3p, hsa-miR-365b-5p, hsa-miR-7112-3p, hsa-miR-29a-3p, hsa-miR-484, hsa-miR-4436b-3p, hsa-miR-544b, hsa-miR-6824-3p, hsa-miR-4418,
hsa-miR-372-3p, hsa-miR-3173-3p, hsa-miR-4515, hsa-miR-367-3p, hsa-miR-4672, hsa-miR-1245b-3p, hsa-miR-27a-3p, hsa-miR-4477a, hsa-miR-224-5p, hsa-miR-532-3p, hsa-miR-574-5p, hsa-miR-210-3p, hsa-miR-6506-5p, hsa-miR-627-3p, hsa-miR-27b-3p, hsa-miR-1197, hsa-miR-4738-3p, hsa-miR-6864-3p, hsa-miR-21-5p, hsa-miR-30a-3p, hsa-miR-7-1-3p, hsa-miR-6720-5p, hsa-miR-27a-5p, hsa-miR-3619-5p, hsa-miR-3622a-5p,
hsa-miR-6782-5p, hsa-miR-8062, hsa-miR-20a-5p, hsa-miR-4632-5p, hsa-miR-4257, hsa-miR-3155b, hsa-miR-5700, hsa-miR-6513-3p, hsa-let-7i-5p, hsa-miR-124-3p, hsa-miR-10a-3p, hsa-miR-1293, hsa-miR-6883-5p, hsa-miR-329-5p, hsa-miR-3190-3p, hsa-miR-6859-5p, hsa-miR-218-5p, hsa-miR-4659b-3p, hsa-miR-6867-5p, hsa-miR-6828-5p, hsa-miR-6849-3p, hsa-miR-1244, hsa-miR-500b-3p, hsa-miR-3670, hsa-miR-8079,
hsa-miR-1178-5p, hsa-miR-3615, hsa-miR-4722-3p, hsa-miR-4727-3p, hsa-let-7c-3p, hsa-miR-6789-5p, hsa-miR-4796-3p, hsa-miR-302c-3p, hsa-miR-4782-3p, hsa-miR-6876-5p, hsa-miR-202-3p, hsa-miR-6505-3p, hsa-miR-485-5p, hsa-miR-154-5p, hsa-miR-5194, hsa-miR-6890-3p, hsa-miR-6764-5p, hsa-let-7a-2-3p, hsa-miR-4486, hsa-miR-7847-3p, hsa-miR-671-5p, hsa-miR-3664-5p, hsa-miR-4533, hsa-miR-7110-3p, hsa-miR-548am-3p,
hsa-miR-6869-5p, hsa-miR-3916, hsa-miR-922, hsa-miR-4320, hsa-miR-424-3p, hsa-miR-149-3p, hsa-miR-1976, hsa-miR-4731-5p, hsa-miR-362-3p, hsa-miR-125a-5p, hsa-miR-1297, hsa-miR-6773-3p, hsa-miR-4330, hsa-miR-24-3p, hsa-miR-542-5p, hsa-miR-6729-5p, hsa-miR-4720-3p, hsa-miR-5590-3p, hsa-miR-6768-5p, hsa-miR-3617-3p, hsa-miR-185-5p, hsa-miR-4639-3p, hsa-miR-520a-3p, hsa-miR-6076, hsa-miR-299-5p,
hsa-miR-4445-5p, hsa-miR-204-3p, hsa-miR-20b-5p, hsa-miR-490-3p, hsa-miR-30c-2-3p, hsa-miR-326, hsa-miR-335-5p, hsa-miR-509-5p, hsa-miR-3682-5p, hsa-miR-6830-3p, hsa-miR-30d-5p, hsa-miR-490-5p, hsa-miR-1296-3p, hsa-miR-3978, hsa-miR-29b-1-5p, hsa-miR-592, hsa-miR-222-5p, hsa-miR-361-5p, hsa-miR-6894-5p, hsa-let-7a-5p, hsa-miR-1324, hsa-miR-664a-5p, hsa-miR-615-3p, hsa-miR-144-3p, hsa-miR-106b-5p,
hsa-miR-3671, hsa-miR-4728-5p, hsa-miR-373-3p, hsa-miR-92b-3p, hsa-miR-520e-3p, hsa-miR-6797-3p, hsa-miR-4769-5p, hsa-miR-6875-3p, hsa-miR-4761-3p, hsa-miR-4482-5p, hsa-miR-4476, hsa-miR-33b-5p, hsa-miR-4686, hsa-miR-1199-3p, hsa-miR-6760-5p, hsa-miR-23b-3p, hsa-miR-25-3p, hsa-miR-4713-5p, hsa-miR-6848-5p, hsa-miR-7151-3p, hsa-miR-4668-5p, hsa-miR-4261, hsa-miR-3929, hsa-miR-877-5p, hsa-miR-3185,
hsa-miR-4423-3p, hsa-miR-548ah-5p, hsa-miR-8052, hsa-miR-92a-3p, hsa-miR-6847-5p, hsa-miR-7154-3p, hsa-miR-339-5p, hsa-miR-4284, hsa-miR-6835-3p, hsa-miR-1245a, hsa-miR-6884-5p, hsa-miR-6846-5p, hsa-miR-3155a, hsa-miR-548ah-3p, hsa-miR-1260b, hsa-miR-1226-5p, hsa-miR-5591-3p, hsa-miR-493-5p, hsa-miR-4638-5p, hsa-miR-28-5p, hsa-miR-500a-3p, hsa-miR-214-3p, hsa-miR-6739-5p, hsa-miR-29b-3p, hsa-miR-760,
hsa-miR-3148, hsa-miR-6783-5p, hsa-miR-34a-5p, hsa-miR-7157-5p, hsa-miR-4458, hsa-let-7g-3p, hsa-miR-4657, hsa-miR-196a-5p, hsa-miR-32-5p, hsa-miR-6879-5p, hsa-miR-6747-3p, hsa-miR-3672, hsa-let-7c-5p, hsa-miR-138-5p, hsa-miR-31-5p, hsa-miR-543, hsa-miR-5197-3p

microRNA set: base-excision repair (GO:0006284)
